Organism: Mus musculus
Source: miEAA, GO Annotations indirect mature

microRNAs (26):
- mmu-let-7b-5p
- mmu-miR-129-5p
- mmu-miR-136-5p
- mmu-miR-149-5p
- mmu-miR-15a-5p
- mmu-miR-17-5p
- mmu-miR-181a-5p
- mmu-miR-182-5p
- mmu-miR-24-3p
- mmu-miR-297a-5p
- mmu-miR-297b-5p
- mmu-miR-297c-5p
- mmu-miR-30e-5p
- mmu-miR-3103-3p
- mmu-miR-324-3p
- mmu-miR-425-5p
- mmu-miR-5101
- mmu-miR-5112
- mmu-miR-539-5p
- mmu-miR-541-5p
- mmu-miR-686
- mmu-miR-706
- mmu-miR-758-3p
- mmu-miR-7b-5p
- mmu-miR-9-5p
- mmu-miR-96-5p

microRNA set: cellular response to histamine (GO:0071420)
